# GPCR signaling-G alpha i

Organism: Homo sapiens
Source: INOH, ConsensusPathDB

Genes (262):
FGF18, INHA, AVP, GDF7, INHBB, LIF, RGS10, DHH, PPY, TGFA, FGF23, BMP2, BTC, IFNA8, JAG2, TGFB3, SMO, IL3, FGF6, RGS8, NRG1, LHB, WNT6, PDGFA, BMP8B,
ADCY1, GRM6, EDN2, KITLG, VEGFD, TMIGD3, PDGFB, TNF, CD80, THPO, NPPA, GDF5, IL9, TRH, GRM4, CSF3, CCK, NGF, ADCY3, FGF4, GDF2, PRLH, DLL4, GH1, FZD10,
FZD7, IFNA6, WNT16, CALCA, GRM1, CGB5, WNT8B, IFNA17, RGS1, IFNG, GDF3, GNAI2, CSF2, WNT5B, FGF11, VEGFC, HBEGF, CXCR1, CD40LG, GNAS, GNB5, IL11, ADCY7, INHBA, FGF2,
WNT2B, TAC3, IL10, GAL, IL5, AGTR2, WNT11, GRM8, FGF17, EDN3, PYY, BMP6, FZD1, WNT5A, NDP, FGF3, GDF10, BDNF, BMP10, ADORA3, FGF16, ADCY4, FGF9, IFNB1, DRD2,
ADCY8, RGS6, IL7, ADORA2B, TAC1, WNT3, BMP15, GDF9, GNGT2, INS, FGF19, GRM3, NTF3, DRD1, IL1A, IFNA7, SHH, RGS18, ADORA1, FZD6, VIP, WNT3A, BMP7, GHRH, BMP5,
FGF7, IL16, GIP, DLL3, DRD5, VEGFB, FGF22, TNFSF10, ADCY2, BMP3, CALCB, GCG, RGS9, CGB8, IFNW1, RGS14, RGS3, IFNA10, AGT, FZD8, POMC, IL4, IL17A, FASLG, RGS20,
WNT7B, FGF21, EDN1, CSH2, NRG4, WNT4, CGA, RGS13, ADCY10, FGF8, IFNA21, GRM2, RGS12, GNB3, CXCL8, GRP, KNG1, IL12B, RGS2, WNT2, EREG, TGFB1, GRM7, IL15, IFNA4,
WNT9B, GNRH1, WNT10A, IFNA14, IFNA16, LEP, BMP4, SCT, ADCY9, TXLNA, NTF4, CRH, DLL1, WNT10B, IGF1, RGS5, GDF6, FGF1, WNT1, IL12A, IFNA1, NODAL, FZD5, CGB7, TGFB2,
WNT7A, IL1B, TSHB, RGS11, ADCY6, LTA, FSHB, FGF10, DBI, ADCY5, MLN, RGS4, IL18, OXT, DRD4, WNT8A, RGS17, DRD3, CXCR2, PRL, FZD2, GNAI1, JAG1, IHH, GDNF,
FGF20, EGF, VEGFA, IL6, MSTN, CD86, IFNA2, ADORA2A, INHBE, INHBC, FGF14, RGS19, NRG2, RGS7, FZD3, IFNA5, GAST, FZD9, CSH1, FZD4, HGF, NPY, EPO, GRM5, AGTR1,
IL13, WNT9A, SST, IGF2, RGS16, NRG3, FGF13, CGB3, AREG, GDF11, FGF5, IFNA13
